Organism: Mus musculus
Source: RegNetwork

Targets (185):
Trio Scfd2 Neurog2 Cnot7 Prune2 Kcne3 Fcho2 Schip1 Gm7276 Sbno1 Ahctf1 Mob1b Hoxd13 Zbtb1 Arid4b Tsn Pikfyve H2bc4 Terf2 Hs3st2 Rtkn Ldb1 Syncrip Dis3 BC032203
AI987944 Chd1l Rnf222 Lmo4 Mga Ccdc47 Dcaf8 Slc38a4 Hnrnpa1 Penk Airn Cyc1 Rcor2 Tbc1d23 Nrg3 Dguok Prkd1 Rfx7 Man2a1 Tmem39a Efnb3 4930550C14Rik Trpc4ap Slc25a20 Il12b
Blvra Prepl Tbkbp1 Snx12 Dusp1 Plk2 Rnf126 Hnrnpa3 Mtdh Atp2b1 Wwtr1 Znfx1 Ica1 Kdm7a Inip Slc38a1 Pten Krt31 Grik4 Mbtd1 Jag2 H3f3a Cfap58 Ptpn22 Cyp4f39
Supt4a Tmem215 Errfi1 Lrrc39 Ramp2 Slc12a6 Tyrp1 Fstl4 Atat1 Khdrbs1 Lrfn2 Pcdh19 Ptbp2 1810009A15Rik Acsl3 Slc8a1 Dazap1 Mboat2 Hey2 Tmem239 Colec10 Pcbp2 Wdr26 Dcaf12 Glis2
Ca10 Sp100 Spata9 Dpp3 Ptpro Spmip4 Igf2bp2 Nr1h3 Psen1 Ctnnb1 Bcl9 Srpk2 Fut8 Osgin2 Tada1 Dusp23 Ror2 Zfp64 Dnttip1 Chchd3 Slc4a7 Mafg Hdhd2 Ppp4r2 Gria4
Wnk4 Hprt1 Dazl Hnrnpa2b1 Prss44 Rrm1 Pced1a Bex3 Ell2 Nr2e1 Cpne8 Acvr2a Laptm5 Tnrc6b Scn1a Armh4 Dop1b Zfp866 Rbm24 Samd9l Paip2 Wnt10b Lbr Rnf138 Phf20
Plagl1 Wdr44 Rps27l BC003331 Msl3 Mcl1 Slc1a2 Vav3 Gkap1 Abhd3 Dusp10 Spata1 Gm9949 Sis Zfp263 Ptgfr Rgs17 Anxa9 Htatsf1 Slc7a2 Taok1 Rbm42 Gnl1 Isoc1 Ppp4r3a
Pcdh11x Zbtb37 Clhc1 Zdhhc14 Csnk1g3 Negr1 Nup153 Tesk2 Nomo1 Fbxl21

Regulator: mmu-miR-582-3p
